Set: protein localization to plasma membrane (GO:0072659)
Species: Caenorhabditis elegans
Database: WormEnrichr library Coexpression Predicted GO Biological Process 2018
Set type: genes predicted for the term from their co-expression with genes already linked to it

Genes (79):
acl-9, air-1, arl-8, arv-1, bath-41, bath-42, blos-4, C04B4.2, ccnk-1, cdk-7, ced-2, ced-4, cfap-20, cpna-3, cutc-1, cyb-2.1, cyb-2.2, daf-18, dhfr-1, dsbn-1, dscc-1, dvc-1, edc-3, ensa-1, fem-3,
fsn-1, gfl-1, gld-3, gna-2, gtf-2H3, hop-1, hrdl-1, jmjd-2, lag-1, let-49, lin-54, marc-3, mbk-2, meg-1, meg-2, mei-1, mel-26, mex-5, mex-6, mrg-1, mvb-12, npp-22, nyn-2, oma-2, ooc-3,
pal-1, pgm-3, pie-1, pigv-1, pos-1, pqn-51, psf-1, puf-6, pzf-1, ran-1, rpn-7, sip-1, spn-4, sqv-7, srdf-3, ssup-72, swah-1, taf-11.3, tbp-1, tdpt-1, ubc-9, usp-46, Y57G11C.33, zhit-1, zif-1,
zipt-11, ZK524.4, ztf-8, zyg-11
